Organism: Rattus norvegicus
Source: Gene Ontology annotations
Aspect: biological process
Further genes annotated only to more specific terms: 1090
Evidence codes: IBA biological aspect of ancestor; IDA direct assay; IEA electronic annotation; IMP mutant phenotype; ISO sequence orthology; ISS sequence or structural similarity

Genes annotated directly (13):
- Cmtr1 (cap methyltransferase 1): involved in, ISS; ISO
- Ddx42 (DEAD-box helicase 42): involved in, IBA
- Khdrbs3 (KH RNA binding domain containing, signal transduction associated 3): involved in, IDA PMID:11118435
- Nudt21 (nudix hydrolase 21): involved in, ISS; IBA; ISO
- Phrf1 (PHD and ring finger domains 1): involved in, IMP PMID:8692929
- Ptbp1 (polypyrimidine tract binding protein 1): involved in, IMP PMID:16177139; IEA
- Qki (QKI, KH domain containing RNA binding): involved in, IMP PMID:21253564; IEA
- Scaf1 (SR-related CTD-associated factor 1): involved in, IMP PMID:8692929
- Scaf4 (SR-related CTD-associated factor 4): involved in, IMP PMID:8692929; IEA
- Scaf8 (SR-related CTD-associated factor 8): involved in, IMP PMID:8692929; IEA
- Trmt10c (tRNA methyltransferase 10C, mitochondrial RNase P subunit): involved in, ISS; IEA; ISO
- Trmt61a (tRNA methyltransferase 61A): involved in, ISS; IEA; ISO
- Zc3h13 (zinc finger CCCH type containing 13): involved in, IBA; ISO

Genes annotated directly: involved in, ISO (13):
- Cpsf6 (cleavage and polyadenylation specific factor 6)
- Tcerg1 (transcription elongation regulator 1)
- Sf3a3 (splicing factor 3a, subunit 3)
- Prmt9 (protein arginine methyltransferase 9)
- Prkaca (protein kinase cAMP-activated catalytic subunit alpha)
- Chd8 (chromodomain helicase DNA binding protein 8)
- Hnrnpa2b1 (heterogeneous nuclear ribonucleoprotein A2/B1)
- Pcif1 (phosphorylated CTD interacting factor 1)
- Cbll1 (Cbl proto-oncogene like 1)
- Adarb1 (adenosine deaminase, RNA-specific, B1)
- Virma (vir like m6A methyltransferase associated)
- Srrm4 (serine/arginine repetitive matrix 4)
- Mettl14 (methyltransferase 14, N6-adenosine-methyltransferase non-catalytic subunit)

Genes annotated directly: involved in, IEA (38):
- Rbm39 (RNA binding motif protein 39)
- Hnrnpll (heterogeneous nuclear ribonucleoprotein L-like)
- Casc3 (CASC3 exon junction complex subunit)
- Rbbp6 (RB binding protein 6, ubiquitin ligase)
- Prpf3
- Rnasel (ribonuclease L)
- Nxf2 (nuclear RNA export factor 2)
- Nxf3 (nuclear RNA export factor 3)
- LOC120099267 (polypyrimidine tract-binding protein 1-like)
- Bcas2
- U2surp (U2 snRNP-associated SURP domain containing)
- Ssu72 (SSU72 homolog, RNA polymerase II CTD phosphatase)
- Ptbp2 (polypyrimidine tract binding protein 2)
- Thoc2l (THO complex subunit 2-like)
- Hnrnpl (heterogeneous nuclear ribonucleoprotein L)
- Usp39 (ubiquitin specific peptidase 39)
- Ptbp3 (polypyrimidine tract binding protein 3)
- U2af2 (U2 small nuclear RNA auxiliary factor 2)
- Dbr1 (debranching RNA lariats 1)
- Smn1 (survival of motor neuron 1, telomeric)
- Nxf7 (nuclear RNA export factor 7)
- ENSRNOG00000066763
- Lsm2
- Srrm1 (serine and arginine repetitive matrix 1)
- Thoc7 (THO complex subunit 7)
- Rbm25 (RNA binding motif protein 25)
- Thoc2 (THO complex subunit 2)
- Fblim1 (filamin binding LIM protein 1)
- Smptb (polypyrimidine tract-binding protein)
- Ern2 (endoplasmic reticulum to nucleus signaling 2)
- Gpatch1 (G patch domain containing 1)
- Sugp2 (SURP and G patch domain containing 2)
- Ern1 (endoplasmic reticulum to nucleus signaling 1)
- Smndc1 (survival motor neuron domain containing 1)
- Lsm1
- Cherp (calcium homeostasis endoplasmic reticulum protein)
- Alkbh5 (alkB homolog 5, RNA demethylase)
- Ythdc1 (YTH N6-methyladenosine RNA binding protein C1)

Genes annotated directly: involved in, IEA; ISO (11):
- Myg1 (MYG1 exonuclease)
- Nsun2 (NOP2/Sun RNA methyltransferase 2)
- H2ab2 (H2A.B variant histone 2)
- Trmt6 (tRNA methyltransferase 6 non-catalytic subunit)
- Sf3a1 (splicing factor 3A subunit 1)
- Son (SON DNA and RNA binding protein)
- Akap8l (A-kinase anchoring protein 8 like)
- Mettl16 (methyltransferase 16, RNA N6-adenosine)
- Mettl3 (methyltransferase 3, N6-adenosine-methyltransferase complex catalytic subunit)
- Wtap (WT1 associated protein)
- Sf3a2 (splicing factor 3A subunit 2)

GO term: mRNA processing
Any process involved in the conversion of a primary mRNA transcript into one or more mature mRNA(s) prior to translation into polypeptide.
Identifier: GO:0006397
Parent terms: is a RNA processing; is a mRNA metabolic process
Child terms with annotated genes: mRNA splicing, via spliceosome (1067); 7-methylguanosine mRNA capping (6); mRNA 3'-end processing (41); mRNA splicing, via endonucleolytic cleavage and ligation (3); mitochondrial mRNA processing (3)
